Organism: Schizosaccharomyces pombe
Source: PomBase single-locus phenotype annotations

Genes whose perturbation gives this phenotype (2):
- duc1 (protein duc1): duc1delta (deletion, microscopy) PMID:39239853
- opy1 (protein opy1): opy1delta (deletion, microscopy) PMID:29975157

Phenotype: normal phosphatidylinositol-4-phosphate level in plasma membrane
A cell phenotype observed in the vegetative growth phase of the life cycle in which the amount of phosphatidylinositol-4-phosphate measured in the plasma membrane is normal (i.e. indistinguishable from wild type).
Identifier: FYPO:0006629
Synonyms: normal 1-phosphatidyl-1D-myo-inositol 4-phosphate level in plasma membrane; normal phosphatidylinositol-4-phosphate level in cell membrane; normal phosphatidylinositol-4-phosphate level in plasma membrane during vegetative growth; normal plasma membrane phosphatidylinositol-4-phosphate level; normal plasma membrane PI(5)P level
Parent terms: is a normal cellular phosphatidylinositol level
